Set: Pinealocytes
Species: Homo sapiens
Database: Enrichr library PanglaoDB Augmented 2021
Set type: marker genes of a cell type
Resource: https://panglaodb.se/

Genes (107):
PDZD7, PDE6A, RAX2, SV2B, SV2C, RGR, PMEPA1, TNR, PLEKHD1, SLC24A2, RBP3, GPR83, PDE6C, AIPL1, VSX1, AMER3, DISP2, OPN1LW, GABRG3, SCN3B, ZNF774, RS1, OPRD1, RBFOX3, RHO,
FAM227A, TMEM145, KCNG4, PDE6H, MCF2L2, CACNA1F, DEFB119, RP1L1, CRX, PDE6B, TRIM73, KCNB1, OR6B3, NPVF, RCVRN, ASMT, SRRM4, XKR4, ROM1, ZNF385C, STRC, LASP1NB, CHRNA3, GALR1, RD3,
FRRS1L, CPLX4, CACNA1A, CATSPERG, CABP4, KCNJ14, MYO15A, SVOP, UNC13C, CREM, MYT1L, MSANTD1, ZNF382, CDH7, SLC6A6, SAMD7, KSR2, ZBTB8B, DRD4, DDX25, OPRM1, MAS1, GNGT1, SLC7A14, NPFFR1,
RTBDN, ADRA1B, ZNF891, GRM6, GNG13, TVP23A, TPH1, PCDHB1, CNGB1, RBM22P2, MGAT4C, HNRNPA1P54, CNGA1, ATCAY, PDE10A, ADRB1, LRIT1, HCN1, SLC2A11, AANAT, SAG, GRK7, KCNJ6, CRB1, AP3B2,
CATSPER2, SLC4A5, NEUROD1, SSTR2, GNGT2, RNFT2, CHRNB4
